PMC2481274-pone.0002737.s004.xls-TNFa up-reg-Gene Symbol
Homo sapiens, Enrichr library Rummagene signatures

Study: PMC2481274
Set type: gene sets mined from supplementary tables of open-access papers
Resource: https://rummagene.com/

Labelled up (33):
BCL3, BDKRB1, BID, BIRC3, CCL20, COL12A1, CPNE8, CXCL10, CYLD, FAS, FZD8, GCH1, IFIH1, MMP28, NINJ1, PLAU, PPP1R3C, PSMB8, PSTPIP2, RELB, RIGI, SDC4, SOD2, SRCAP, STEAP4,
TAP1, TNFAIP3, TNFRSF10A, TNFRSF10B, TNFRSF10C, TNFRSF10D, TSLP, ZC3H12C
